# PMC8638100-13045 2021 1211 MOESM2 ESM.docx-1-MAP3K1 MAP3K1

Organism: Homo sapiens
Source: Enrichr library Rummagene kinases
Set type: gene sets mined from supplementary tables of open-access papers
Resource: https://rummagene.com/

Genes (97):
MSH3 MEF2C NCOR2 NBEA MYH9 MET MITF NKX2-1 NRG1 MAP2K1 MAP3K6 NCOA2 BORCS8-MEF2B MGMT NIN NFIB NFKB2 KMT2C MLLT1 MUC1 MLH1 NFKBIE MAP3K13 MYO5A NFE2L2
MYCN MYCL NBN MSN NSD2 MYD88 NAB2 MNX1 MUC16 MTAP NSD1 NPM1 NCOA4 MSH2 MLF1 MLLT11 MKI67 MED12 MKNK1 MAPK1 MPL NOTCH2 MSH6 MTOR MIB1
MST1R KAT6A MEF2B NF1 MEN1 NOTCH1 NCOA1 MERTK MLLT10 MYB MUC4 MB21D2 MYCLP1 KMT2A NR4A3 NCKIPSD NOD1 NFKBIA MAP2K2 NDRG1 MDM2 MLLT3 MN1 MSI2 MECOM
MYO18A MCL1 MAP3K14 MYOD1 MRTFA MTCP1 NCSTN MAX MRE11 NONO MLLT6 N4BP2 NF2 MDM4 MUTYH NACA NFATC2 NOTCH3 MYH11 MAP3K7 NCOR1 NRAS

Study: PMC8638100
